HDAC1 (histone deacetylase 1)
Homo sapiens, ChIP-Atlas target genes

Method: ChIP-seq peaks within 1 kb of the transcription start site, averaged over public experiments; at most 1,000 genes are listed

Genes ranked by mean peak score (1000):
NPAS4 UTP20 CRNKL1 CFAP61 FBXO5 NUF2 HTR5A MTFR2 QTRT1 IQGAP3 SGO1 CCNG2 TRMT1 CCNA2 FANCD2 METTL1 EEF1AKMT3 NCAPH BIRC5 RRP15 UTP25 SMYD5 SCFD2 WDR4 UNG
CCDC86 SLC12A9 RRP12 RUMY3 RRM2 RABL2B CCNB1 RAD51 DNAAF8 ANKS3 WASHC2C EXO1 NAGPA NME1-NME2 NME1 BCAS3 CCT2 KICS2 AURKB KIF18B KIF20A BRD8 URB1 SRGAP2B RUMY4
RBM19 ZFPL1 CDCA5 SRGAP2C RUMY2 CDC25A DZIP3 CIP2A GRWD1 CKAP2L SRGAP2 RUMY1 IPO4 CCNB2 SKA3 MRPL57 TTC27 NEIL3 POLR2J3 KLHL18 KIF9 VPS33A FBXW9 MCM7 AP4M1
WASHC2A BLM SLX1B SLX1A BOLA2B BOLA2 LTV1 CDK7 FANCI WDR74 SUMF1 PSME3 DHX37 ESCO2 NEK2 MAD2L1 NOL6 NUP214 BOLA2-SMG1P6 XRCC2 SHCBP1 XKR7 HEXA NOL8 CENPP
MOK TTK EDC3 RAD54L CYB5R4 SKA1 TRIP13 BRD9 KPNA2 C16orf46 GTF2H3 EIF2B1 ACOX3 TICRR EBNA1BP2 CFAP57 CEP135 TRMT6 MCM8 DPH1 SHC1 CKS1B TMEM186 PMM2 TRIM37
RABL2A NAT10 MIS18A NLE1 EXOSC5 BCKDHA PPAN-P2RY11 PPAN SPNS1 NBPF1 GPATCH4 BUB1B MRPL27 EME1 VARS1 KIF15 KIAA1143 FASTKD4 ZMPSTE24 FAM161A DYNC2I1 IQSEC3 NUDT15 POLQ WASHC5
NSMCE2 TTF2 DCAF4 ACTR6 NEURL2 CTSA GTF3C4 DDX31 KIF2C SMC2 ATP6V0D1 LZTFL1 TRUB2 COQ4 NDUFAF6 RNF40 CFAP119 PIGU TROAP MTRNR2L8 MATCAP2 POLR1B TRIP4 TMEM248 KNOP1
DLGAP5 SPCS1 GLT8D1 HMGB1 UFD1 CDC45 CCNE2 NOP16 HIGD2A USP2 ANLN NUDT2 KIF24 HAGH FAHD1 UBFD1 EARS2 LYRM4 FARS2 PMS2 AIMP2 HCFC2 GLT8D2 RNF166 CTU2
MCM10 HEATR6 PRCP KCTD9 CDCA2 DDIAS VTA1 NMBR NOL7 SUPV3L1 CENPW HEATR1 UBXN11 RPP40 KIFC1 PSMD6 CPLX2 POLR3D KIF23 CDK1 POU2F1 PLK4 DYRK1B POC5 WDR46
PFDN6 PNO1 SGO2 TUBD1 RPS6KB1 GBA1 TMEM208 FBXL9P CDC20 DNAJC25-GNG10 DNAJC25 TAF13 PUM3 PBK URB2 TAF5L DHX40 ATR SNRPE GCDH CYB561D1 DUS2 DDX28 CSTF1 AURKA
COMMD9 ULK4 GTSE1 GPATCH3 CDC6 UBE2C TFB2M CNST ASPM ZNF778 DDX11 SECISBP2 PCOTH MIPEP DDX49 COPE MDN1 ZNF497 DDX21 TADA2B CFAP184 RNASEH1 TRMT61A INTS7 DTL
EIF3C ODF2 MRTO4 EMC1 DIMT1 UGGT1 MAK16 IFT56 SHQ1 PNPT1 SLC25A26 EIF3CL EIF2D UTP4 DERPC CHTF8 WFDC3 DNTTIP1 COG7 FAM227B DTWD1 SASS6 DDX19A IPO11 ZNF331
WDR62 THAP8 TDRD7 IMP4 VMA22 IREB2 SNX16 PPP2R3B GATB BLOC1S1 WIPI1 RRS1 SRPRB GFM1 TRMT61B PBRM1 GNL3 TRIAP1 PUS1 UTP15 ANKRA2 ATG14 G6PC3 BUB1 HM13
ARMC2 LOC101928764 VAC14 LSM5 CENPS-CORT CENPS RTTN CREBRF TRIP12 FBXO36 FBXL13 ARMC10 MCOLN1 BLOC1S3 LAMP1 ZGRF1 LARP7 CEP55 RBM28 PWP1 ZFYVE1 MRM3 GLOD4 TRMO TRAPPC6A
MND1 NOL10 THOC3 DIAPH3 KNL1 MFSD1 PPRC1 PGBD5 ZNF688 RNF187 NAGK TSFM RIMOC1 DYNLRB2 DCLRE1B AP4B1 CDC25C BRCA1 HSPA9 TFIP11 TTLL11 RBKS BABAM2 PRMT2 PINX1
THADA MARCHF8 CEP43 PAXBP1 DYNLL1 SNRPD1 IARS1 ENDOV OGDH FARSB ITGB3BP EFCAB7 KLHDC4 ATAD2 BBS5 NPM1 DHODH XRN2 TWNK MRPL43 SYNJ1 CFAP298-TCP10L CFAP298 USP32 FDX2
MRPS23 DDX42 CCDC47 MRPS35 TOMM40 OIP5 NUSAP1 NEMP1 MRPL3 ANAPC10 ABCE1 RAD18 STIL QTRT2 CCDC191 ECSIT HMGB2 YARS1 S100PBP CASKIN2 CLSPN WDR36 SSBP1 COMMD4 TSEN54
CFAP410 GSN VRK1 E2F3 GTPBP4 AEN RCL1 CRBN POLR3F DZANK1 ZBTB9 CCDC146 RUVBL1 RIOK1 CAGE1 DPH2 DUS3L AIRIM NCAPG LRRC59 INO80 PCNA ZAR1L BRCA2 VPS50
PRMT1 HEPACAM2 BARHL1 PPIL2 MVK AGFG2 MAPK8IP2 CENPN NRL PSMD9 HPD RFC3 CDCA8 TTLL4 MRM1 CASC3 STK11IP IFT57 RAB14 MARS2 SUGP2 ARMC6 AP5Z1 ZBED11 NOC4L
DDX51 ADPRS RAD51AP1 FERRY3 SLC25A51 ATP6V1C1 NDUFS7 ARFGEF2 PISD RPUSD4 SIRAL1 MRPL4 NTAQ1 TSR3 GNPTG ESPL1 CENPM AXDND1 NRAS LARP4 SECISBP2L ZNG1E RPIA PPIH C8orf33
GNL2 HSP90AB1 SETD4 UBA52 MMUT CENPQ MPHOSPH10 MCEE HIPK1 L1CAM NUP107 PARPBP NUP37 RTF2 HSDL1 DNAAF1 MKI67 TAF4B FBXO32 CKS2 TSEN2 TDG GMNN GLRX5 MTRNR2L2
TOMM22 CDC37 PDE8A RRP1 VMA12 POLDIP2 TFPT PRPF31 ASF1B UTP23 RPSA ABCF1 ZSWIM8 KAT2B CCDC77 CPEB4 LTN1 RPS29 SLC39A6 EEF1E1 ZSWIM9 LIG1 TSN C6orf89 ITFG2
RHNO1 FOXM1 GTPBP10 SKA2 PRR11 ZBTB17 UBN2 DNA2 HSPBP1 TIMELESS KLHL32 PHB2 CAMTA1 PDXDC1 ZNF593 C1orf232 VPS35 POMZP3 PARD6B DHX33 CWC25 GAR1 RNMT MIMS1 NUP35
TIPARP FBXW8 MED20 BYSL NOPCHAP1 SOD2 SKIC2 NELFE ADAT1 XPO5 POLH MTR OXNAD1 DPH3 H4C15 H4C14 REXO4 STAM2 SAR1B PFDN4 NET1 PPIL1 DNAH7 WDR43 SSNA1
ANAPC2 INKA2 DDX20 TEX14 RAD51C FAM174A LAP3 SEC14L1 LARS2 DRC9 SRD5A1 PACRGL SDAD1 STYXL1 IQCH AAGAB SLF2 USP30 CFAP299 ASNS PPT1 DCAF11 ADPGK ZBTB49 LYAR
SKIC8 ZNG1C PTRHD1 CENPO AP3D1 TMEM231 TOR1A ADK COPS7B CELSR3 LSG1 EFTUD2 DNAAF19 REXO5 ERI2 GDAP1 CFDP1 DHDDS BRIP1 ZNF529 PC ARHGAP11A-SCG5 ARHGAP11A PRKAR1B STX18
NGLY1 WDHD1 SOCS4 TMED5 CCDC18 CLTC ZNF202 SLC35H1 CNOT4 CNPY3 KIF14 APPBP2 ANKRD42 METTL3 POLR1F TXLNA DPP8 PALB2 DCTN5 RBM48 PEX1 DDX18 PARG PLK1 SLC35A4
APBB3 COX14 TTC7A ATP6V1H HSPH1 MCFD2 NEU1 SPC25 E2F8 RSPH1 STAT1 MEA1 KLHDC3 RAD9A SF3A3 NOLC1 SUPT7L SLC4A1AP RPF2 TOM1L2 DRC3 EIF4H HASPIN EIF2S1 ATP6V1D
SPG21 CRCP WDR81 SNAPC5 SLC25A32 DCAF13 MAP3K7 CARS1 WDR3 GDAP2 TCTN2 YIPF3 POLR1C LRP2BP ANKRD37 SPTLC1 FKBP1A STAT3 LAMTOR5 RAD54B CDK5RAP1 TMEM242 EIF2B3 KDM5A NOB1
EBAG9 TRMT5 SLC38A6 SARS1 PABPC1 NUCLEOLIN DBF4B NDUFS3 KBTBD4 RPL6 CENPF UBIAD1 KLHL12 FANCM TMEM150A SPATC1L NUDCD3 ASH1L NCLN DSCC1 RIOK3 SPRYD4 TBL3 SLF1 KIAA0825
PEPD ERLIN2 THAP5 DNAJB9 BRIX1 RRP9 PARP3 ING5 NHP2 EIF1AD BANF1 INTS12 GSTCD WDR53 STX16 PHOSPHO2 FBXO45 CFAP210 RSL1D1 ANKMY2 BZW2 ZHX1-C8orf76 ZHX1 MRPL21 IGHMBP2
SMC4 AP3M1 CEP162 SAP30 KTI12 PIGW MYO19 ZNF530 TRIT1 CMSS1 MOCS3 DPM1 TIMM44 PES1 NUDT1 MRM2 PTPN11 ZSCAN22 UBE2Q1 DIABLO ATOSA SETD6 WDR27 MON1A C6orf120
TTC4 MRPL1 IFT80 AATF TTC23L NDUFAF5 ESF1 POLR3B CACTIN PPIL4 DOP1A MYBL2 TRMT44 FAF1 RECQL GOLT1B CSNK1G1 COG2 PARL IFT38 SLC25A46 L3HYPDH JKAMP SIKE1 ATAD5
ATP5F1E MTCH2 BAG6 B3GAT3 GOLGA3 ATG101 ANAPC1 HJURP NDUFV1 RHEBL1 ARCN1 ZNG1F NCBP2AS2 NCBP2 SPATA33 PAK1IP1 LONP1 CATSPERD C6orf52 CEP126 CZIB NDUFAF4 IFT172 SF3A1 CCDC157
VPS11 VPS37A CNOT7 LOC112694756 CRKL VPS53 TIMM23 PGK1 CCT5 ATPSCKMT BNIP3L BMS1 ZNF76 ZNF771 RXYLT1 USP35 KCTD21 SRSF7 TBC1D30 CEP128 SAP30BP RECQL5 OSGEP APEX1 LMLN
SMG8 ZNF408 ARHGAP1 SLC35A5 ATG3 SYS1 STX6 TCF19 CCHCR1 ZNF26 FAAP24 CEP89 TXNL4A COP1 SFXN2 ARL3 NOM1 NUFIP1 GPALPP1 RANGAP1 ATG16L1 UQCC4 QSOX2 OAZ3 MRPL9
HSF1 RHBDD2 NKIRAS1 MRPL40 HIRA RACGAP1 PIMREG SEL1L RBFA COMMD1 GPHRA APTX MED23 PHF5A ACO2 GGH BOP1 TCOF1 MYBBP1A RABIF YIF1A TOP1 ATAD3A RTEL1 AARS2
MRPS28 AKR1A1 TAF5 SELENOH CALR DDX46 IFT70A METTL2B OPA1 NARS2 RPS19 GMCL1 KLF16 PNPLA8 NME2 MRPS18B AOPEP ANAPC7 CENPH ADCK1 MRPL24 RPS6KA5 DGLUCY LONP2 ABCC11
EEF1AKMT4-ECE2 EEF1AKMT4 ALG3 AHI1 RPUSD2 MRPS15 GOSR2 KLHL24 SMN2 SMN1 MCCC1 NUP54 SH3BGR FZR1 LCA5L ATG5 POLE3 C9orf43 NOP9 DHRS1 DNAJA3 CENPE EFHC1 TTC16 PTRH1
YWHAG SFSWAP PEX19 SLC25A19 SERP1 EIF2A KXD1 GPN1 CCDC121 CFAP206 APH1A TOM1 STX7 SND1 QTGAL ZFAND2A TMEM9B CCDC59 POLR3H CHUK ZNF721 PIGG PDSS1 TRAIP TAF3
